Organism: Caenorhabditis elegans
Source: WormEnrichr library GO Molecular Function 2018
Set type: genes annotated to a Gene Ontology molecular function

Genes (61):
abce-1, AC3.5, anp-1, app-1, argn-1, atad-3, bca-1, bca-2, cat-4, cdd-1, cdd-2, cep-1, crn-1, exc-9, F35G12.7, F49B2.6, famk-1, fat-5, fat-6, fat-7, ftn-1, ftn-2, ggtb-1, glb-6, him-6,
hizr-1, ipgm-1, jmjc-1, lpd-8, mdt-9, mre-11, mtl-1, nep-2, nos-2, pam-1, par-2, pck-1, pck-2, pck-3, R03G8.4, R03G8.6, rpb-10, rps-29, sec-23, sod-1, sod-4, sod-5, T12E12.6, T16G12.1, tbh-1,
ttx-7, unc-98, valv-1, vps-29, wrn-1, Y42A5A.1, Y53F4B.20, Y54G11A.9, Y67D8C.9, ZC373.5, ZK970.8

Gene list: transition metal ion binding (GO:0046914)
